proepicardium cell migration involved in pericardium morphogenesis
Homo sapiens, Gene Ontology annotations

The coordinated movement of a mesenchymal proepicardial cell to the surface of the developing heart.

Identifier: GO:0003345
Parent terms: is a cell migration involved in heart development; part of pericardium morphogenesis
Aspect: biological process
Evidence codes: IEA electronic annotation; ISS sequence or structural similarity

Genes annotated directly (1):
- FLRT3 (fibronectin leucine rich transmembrane protein 3): involved in, ISS; IEA
